Organism: Homo sapiens
Source: miEAA, miRBase Cluster precursor

microRNAs (2):
hsa-mir-7973-1, hsa-mir-7973-2

microRNA set: chr15 51314032 51314109
